mesectoderm
Drosophila melanogaster, Alliance of Genome Resources curated wild-type expression

A double row of cells located at the midline from the end of gastrulation when the mesectoderm anlage of either side meet at the midline (Campos-Ortega and Hartenstein, 1997). Initially there are approximately eight cells per segment, which soon divide to become approximately 16 cells, but these do not have a clear metameric organization at this stage (Campos-Ortega and Hartenstein, 1997; Kearney et al., 2004). These cells become elongated during stage 8, so that one end remains exposed to the outside of the embryo at the midline, in line with the ectoderm, while the other end maintains contact with the mesoderm (Campos-Ortega and Hartenstein, 1997).

Identifier: FBbt:00000136
Parent terms: is a developing embryonic structure; is a primordium; part of ectoderm
Child terms with annotated genes: MP1 precursor (4); embryonic ventral midline neuroblast (37); embryonic midline glioblast (1)

Genes expressed here (110):
- dpn (deadpan): (embryonic stage 8, RNA in situ); (embryonic stage 6, RNA in situ) PMID:15501232; 2 more
- E(spl)m4-BFM (Enhancer of split m4, Bearded family member): (embryonic stage 6, RNA in situ) PMID:10072784; (embryonic stage 7, RNA in situ) PMID:10072784
- Zasp52 (Z band alternatively spliced PDZ-motif protein 52): (embryonic stage 10, in situ reporter) PMID:25294943; (embryonic stage 10, RNA in situ); 3 more
- rho (rhomboid): (embryonic stage 7, RNA in situ) PMID:2110920; (embryonic stage 7, RNA in situ); 10 more
- Sema1b (Semaphorin 1b): (embryonic stage 7, northern) PMID:10704872; (embryonic stage 8, northern) PMID:10704872; 7 more
- timeout (timeout): (embryonic stage 8, RNA in situ); (embryonic stage 10, RNA in situ); 2 more
- Delta (delta): (embryonic stage, immunohistochemistry) PMID:8330521; (embryonic stage, transcript expression) PMID:16453806
- CG3764 (uncharacterized protein): (embryonic stage 9, RNA in situ); (embryonic stage 10, RNA in situ)
- Cad74A (Cadherin 74A): (embryonic stage 10, RNA in situ); (embryonic stage 9, RNA in situ)
- rau (rau): (embryonic stage 7, RNA in situ); (embryonic stage 10, RNA in situ); 2 more
- oc (ocelliless): (embryonic stage 9, RNA in situ); (embryonic stage 10, RNA in situ)
- rst (roughest): (embryonic stage 7, RNA in situ); (embryonic stage 8, RNA in situ) PMID:11684659; 3 more
- shg (shotgun): (embryonic stage, in situ reporter); (embryonic stage 8, RNA in situ); 3 more
- sc (scute): (embryonic stage 6, RNA in situ) PMID:15501232; (embryonic stage 5, RNA in situ) PMID:15501232
- bnb (bangles and beads): (embryonic stage, RNA in situ) PMID:2693037
- gukh (GUK-holder): (embryonic stage 6, RNA in situ) PMID:15501232; (embryonic stage 5, RNA in situ) PMID:15501232
- Stat92E (Signal-transducer and activator of transcription protein at 92E): (embryonic stage 5, RNA in situ) PMID:15501232; (embryonic stage 6, RNA in situ) PMID:15501232
- klar (klarsicht): (embryonic stage 5, RNA in situ) PMID:15501232; (embryonic stage 6, RNA in situ) PMID:15501232
- ftz (fushi tarazu): (embryonic stage 10, RNA in situ); (embryonic stage 9, RNA in situ)
- goe (gone early): (embryonic stage 5, RNA in situ) PMID:15501232; (embryonic stage 6, RNA in situ) PMID:15501232
- rump (rumpelstiltskin): (embryonic stage 9, RNA in situ); (embryonic stage 8, RNA in situ); 2 more
- Lrt (Leucine-rich tendon-specific protein): (embryonic stage 9, RNA in situ); (embryonic stage 10, RNA in situ)
- hbs (hibris): (embryonic stage 9, immunohistochemistry) PMID:11684662; (embryonic stage 10, RNA in situ) PMID:11684662; 4 more
- CG11696 (uncharacterized protein): (embryonic stage 10, RNA in situ); (embryonic stage 7, RNA in situ); 2 more
- slp2 (sloppy paired 2): (embryonic stage 8, RNA in situ); (embryonic stage 5, RNA in situ) PMID:15501232; 4 more
- Oatp26F (Organic anion transporting polypeptide 26F): (embryonic stage 8, RNA in situ); (embryonic stage 9, RNA in situ); 2 more
- CG43394 (uncharacterized protein): (embryonic stage 10, RNA in situ); (embryonic stage 9, RNA in situ)
- be (ben): (embryonic stage 11, RNA in situ) PMID:8816799
- E(spl)m5-HLH (Enhancer of split m5, helix-loop-helix): (embryonic stage 6, RNA in situ) PMID:10370119; (embryonic stage 8, RNA in situ); 3 more
- E(spl)mbeta-HLH (Enhancer of split mbeta, helix-loop-helix): (embryonic stage 5, RNA in situ) PMID:15501232; (embryonic stage 6, RNA in situ) PMID:15501232
- twi (twist): (embryonic stage 6, RNA in situ) PMID:15501232; (embryonic stage 6, immunohistochemistry) PMID:3416836; 1 more
- HGTX (HGTX): (embryonic stage 10, RNA in situ); (embryonic stage 7, RNA in situ); 2 more
- sob (sister of odd and bowl): (embryonic stage 6, RNA in situ) PMID:15501232; (embryonic stage 5, RNA in situ) PMID:15501232; 2 more
- term (terminus): (embryonic stage 7, RNA in situ); (embryonic stage 8, RNA in situ)
- pyd (polychaetoid): (embryonic stage 8, RNA in situ); (embryonic stage 7, RNA in situ)
- comm (commissureless): (embryonic stage 10, RNA in situ); (embryonic stage 9, RNA in situ)
- edl (ETS-domain lacking): (embryonic stage 10, RNA in situ); (embryonic stage 9, RNA in situ)
- TfIIFalpha (Transcription factor IIFalpha): (embryonic stage 8, RNA in situ); (embryonic stage 7, RNA in situ)
- ci (cubitus interruptus): (embryonic stage, RNA in situ) PMID:2384212
- sim (single-minded): (embryonic stage 10, RNA in situ); (embryonic stage 7, in situ reporter) PMID:11378391; 10 more
- odd (odd skipped): (embryonic stage 5, RNA in situ) PMID:15501232; (embryonic stage 6, RNA in situ) PMID:15501232; 2 more
- unpg (unplugged): (embryonic stage 9, RNA in situ); (embryonic stage 10, RNA in situ)
- Pvf3 (PDGF- and VEGF-related factor 3): (embryonic stage 10, RNA in situ); (embryonic stage 9, RNA in situ)
- pxb (pxb): (embryonic stage 9, RNA in situ); (embryonic stage 10, RNA in situ); 2 more
- Egfr (Epidermal growth factor receptor): (embryonic stage 8, RNA in situ); (embryonic stage 7, RNA in situ); 2 more
- chn (charlatan): (embryonic stage 10, RNA in situ); (embryonic stage 7, RNA in situ); 2 more
- dbo (diablo): (embryonic stage 9, RNA in situ); (embryonic stage 10, RNA in situ)
- S (Star): (embryonic stage, RNA in situ) PMID:7924981
- bbg (big bang): (embryonic stage 8, RNA in situ); (embryonic stage 9, RNA in situ); 4 more
- tmod (tropomodulin): (embryonic stage 7, RNA in situ); (embryonic stage 9, RNA in situ); 2 more
- E(spl)malpha-BFM (Enhancer of split malpha, Bearded family member): (embryonic stage 6, RNA in situ) PMID:10072784; (embryonic stage 7, RNA in situ) PMID:10072784
- wb (wing blister): (embryonic stage 10, immunohistochemistry) PMID:10189378
- tok (tolkin): (embryonic stage, northern) PMID:8536976
- wntD (wnt inhibitor of Dorsal): (embryonic stage 6, RNA in situ) PMID:15501232; (embryonic stage 7, RNA in situ); 4 more
- en (engrailed): (embryonic stage 7, RNA in situ); (embryonic stage 9, RNA in situ); 4 more
- slmb (supernumerary limbs): (embryonic stage 7, RNA in situ); (embryonic stage 8, RNA in situ)
- Diap1 (Death-associated inhibitor of apoptosis 1): (embryonic stage 5, RNA in situ) PMID:15501232; (embryonic stage 6, RNA in situ) PMID:15501232
- Traf4 (TNF-receptor-associated factor 4): (embryonic stage 6, RNA in situ) PMID:15501232; (embryonic stage 5, RNA in situ) PMID:15501232
- sick (sickie): (embryonic stage 10, RNA in situ); (embryonic stage 9, RNA in situ)
- vvl (ventral veins lacking): (embryonic stage, RNA in situ) PMID:1673230
- D (Dichaete): (embryonic stage 10, RNA in situ); (embryonic stage 6, RNA in situ) PMID:15501232; 2 more
- ct (cut): (embryonic stage 10, RNA in situ); (embryonic stage 9, RNA in situ)
- ab (abrupt): (embryonic stage 9, RNA in situ); (embryonic stage 7, RNA in situ); 2 more
- EloA (Elongin A): (embryonic stage 8, RNA in situ); (embryonic stage 7, RNA in situ)
- E(spl)m8-HLH (Enhancer of split m8, helix-loop-helix): (embryonic stage, transcript expression) PMID:8516287; (embryonic stage 6, RNA in situ) PMID:10370119; 2 more
- mth (methuselah): (embryonic stage 13, RNA in situ) PMID:22711569
- neur (neuralized): (embryonic stage 9, RNA in situ); (embryonic stage 5, RNA in situ) PMID:15501232; 6 more
- cas (castor): (embryonic stage 10, RNA in situ); (embryonic stage 8, RNA in situ); 2 more
- Nek2 (Nek2): (embryonic stage 9, RNA in situ); (embryonic stage 8, RNA in situ); 2 more
- RnpS1 (RNA-binding protein S1): (embryonic stage 8, RNA in situ); (embryonic stage 7, RNA in situ)
- Dg (Dystroglycan): (embryonic stage 10, RNA in situ); (embryonic stage 8, RNA in situ); 2 more
- stg (string): (embryonic stage 16, in situ reporter) PMID:10101114; (embryonic stage 8, in situ reporter) PMID:10101114; 3 more
- CG11409 (uncharacterized protein): (embryonic stage 9, RNA in situ); (embryonic stage 10, RNA in situ)
- brk (brinker): (embryonic stage 7, RNA in situ); (embryonic stage 8, RNA in situ); 4 more
- Shrm (Shroom): (embryonic stage 9, RNA in situ); (embryonic stage 10, RNA in situ)
- Nrt (Neurotactin): (embryonic stage 10, RNA in situ); (embryonic stage 9, RNA in situ)
- Ect3 (Ectoderm-expressed 3): (embryonic stage 10, RNA in situ); (embryonic stage 6, RNA in situ) PMID:15501232; 4 more
- Mes2 (Mesoderm-expressed 2): (embryonic stage 5, microarray) PMID:15501232; (embryonic stage 8, RNA in situ); 2 more
- exd (extradenticle): (embryonic stage 8, RNA in situ); (embryonic stage 7, RNA in situ)
- sog (short gastrulation): (embryonic stage 7, RNA in situ); (embryonic stage 8, RNA in situ); 4 more
- Pfrx (6-phosphofructo-2-kinase): (embryonic stage 9, RNA in situ); (embryonic stage 10, RNA in situ); 2 more
- chrb (charybde): (embryonic stage 9, RNA in situ); (embryonic stage 10, RNA in situ)
- tkv (thickveins): (embryonic stage 10, RNA in situ); (embryonic stage 9, RNA in situ)
- slp1 (sloppy paired 1): (embryonic stage 10, RNA in situ); (embryonic stage 8, RNA in situ); 2 more
- Oatp74D (Organic anion transporting polypeptide 74D): (embryonic stage 10, RNA in situ); (embryonic stage 9, RNA in situ)
- Sema5c (Semaphorin 5c): (embryonic stage 5, RNA in situ) PMID:15501232; (embryonic stage 6, RNA in situ) PMID:15501232
- sli (slit): (extended germ band stage, immunohistochemistry) PMID:2176636
- sno (strawberry notch): (embryonic stage 8, immunohistochemistry) PMID:9171377; (embryonic stage 5, RNA in situ) PMID:15501232; 1 more
- Slbp (Stem-loop binding protein): (embryonic stage 9, RNA in situ); (embryonic stage 10, RNA in situ)
- zfh1 (Zn finger homeodomain 1): (embryonic stage 6, RNA in situ) PMID:15501232; (embryonic stage 5, RNA in situ) PMID:15501232
- NetA (Netrin-A): (embryonic stage 15, immunohistochemistry) PMID:8780646; (embryonic stage 14, northern) PMID:8780646; 16 more
- gsb-n (gooseberry-neuro): (embryonic stage 5, RNA in situ) PMID:15501232; (embryonic stage 6, RNA in situ) PMID:15501232
- mfas (midline fasciclin): (embryonic stage 10, RNA in situ); (embryonic stage 9, RNA in situ)
- sca (scabrous): (embryonic stage 5, RNA in situ) PMID:15501232; (embryonic stage 6, RNA in situ) PMID:15501232
- CycE (Cyclin E): (embryonic stage 5, RNA in situ) PMID:15501232; (embryonic stage 7, RNA in situ); 4 more
- scb (scab): (embryonic stage 16, RNA in situ) PMID:9409675; (embryonic stage 15, RNA in situ) PMID:9409675
- dve (defective proventriculus): (embryonic stage 9, northern) PMID:10349623
- mam (mastermind): (embryonic stage 14, immunohistochemistry) PMID:1901287; (embryonic stage 17, immunohistochemistry) PMID:1901287; 10 more
- E(spl)m7-HLH (Enhancer of split m7, helix-loop-helix): (embryonic stage 7, RNA in situ) PMID:10370119; (embryonic stage 6, RNA in situ) PMID:10370119; 2 more
- wg (wingless): (embryonic stage 6, RNA in situ) PMID:15501232; (embryonic stage 5, RNA in situ) PMID:15501232
- CenB1A (Centaurin beta 1A): (embryonic stage 7, RNA in situ); (embryonic stage 8, RNA in situ); 4 more
- NetB (Netrin-B): (embryonic stage 15, immunohistochemistry) PMID:8780646; (embryonic stage 16, immunohistochemistry) PMID:8780646; 14 more
- lola (longitudinals lacking): (embryonic stage 10, RNA in situ) PMID:8050351; (embryonic stage 11, RNA in situ) PMID:8050351
- link (link): (embryonic stage 10, RNA in situ); (embryonic stage 9, RNA in situ)
- trbl (tribbles): (embryonic stage 5, RNA in situ) PMID:15501232; (embryonic stage 6, RNA in situ) PMID:15501232
- RanGAP (Ran GTPase activating protein): (embryonic stage 10, RNA in situ); (embryonic stage 8, RNA in situ); 2 more
- Dys (Dystrophin): (embryonic stage, RNA in situ) PMID:15161095
- Sirup (Starvation-upregulated protein): (embryonic stage 10, RNA in situ); (embryonic stage 9, RNA in situ)
- Tom (Twin of m4): (embryonic stage 6, RNA in situ) PMID:15501232; (embryonic stage 5, RNA in situ) PMID:15501232
- CG3097 (uncharacterized protein): (embryonic stage 9, RNA in situ); (embryonic stage 10, RNA in situ)

Further genes annotated to more specific terms (28):
ac, Ank2, ase, cdi, CG45075, CG7379, elav, esg, Hem, Kr, Kr-h1, l(1)sc, lov, Men, mir-124, nerfin-1, nub, numb, pdm2, pros, shep, SoxN, spdo, spir, Stam,
Tl, vnd, wor
